Organism: Rattus norvegicus
Source: Gene Ontology annotations
Aspect: molecular function
Evidence codes: EXP inferred from experiment; IEA electronic annotation; ISO sequence orthology; ISS sequence or structural similarity

Genes annotated directly (4):
- Akr1b10 (aldo-keto reductase family 1 member B10): enables, ISO
- Akr1a1 (aldo-keto reductase family 1 member A1): enables, EXP PMID:25152401; IEA; ISO
- Akr1b15 (aldo-keto reductase family 1 member B15): enables, ISO
- Akr1b1 (aldo-keto reductase family 1 member B1): enables, IEA; ISS; ISO

GO term: allyl-alcohol dehydrogenase activity
Catalysis of the reaction: allyl alcohol + NADP+ = acrolein + H+ + NADPH.
Identifier: GO:0047655
Parent terms: is a oxidoreductase activity, acting on the CH-OH group of donors, NAD or NADP as acceptor
